Organism: Homo sapiens
Source: SynGO expert annotations, shown on human orthologs

Genes annotated directly (18):
- DNM2 (dynamin 2): (Cultured neurons, Over-expression, Genetic transformation, Confocal, Super resolution) PMID 35072626
- PICK1 (protein interacting with PRKCA 1): (Cultured neurons, Over-expression, Super resolution, Confocal) PMID 28855251
- HIP1R (huntingtin interacting protein 1 related): (Cultured neurons, Over-expression, Confocal, Super resolution) PMID 35072626
- AMPH (amphiphysin): (Cultured neurons, Over-expression, Confocal) PMID 35072626
- RNF216 (ring finger protein 216): (Intact tissue, Antibody, Electron Microscopy) PMID 24945773
- AP2B1 (adaptor related protein complex 2 subunit beta 1): (Cultured neurons, Over-expression, Confocal, Super resolution) PMID 35072626
- CLTA (clathrin light chain A): (Cultured neurons, Over-expression, Confocal) PMID 17880892; (Cultured neurons, Genetic transformation, Super resolution, Confocal) PMID 35072626
- PICALM (phosphatidylinositol binding clathrin assembly protein): (Cultured neurons, Over-expression, Confocal) PMID 35072626
- NRN1 (neuritin 1): (Cultured neurons, Antibody, Over-expression, Confocal, Electron Microscopy) PMID 15541315
- CALY (calcyon neuron specific vesicular protein): (Intact tissue, Cultured neurons, Non-neuronal tissue, Over-expression, Antibody, Electron Microscopy, Confocal, IP + WB/MSMS) PMID 16595675
- CLTC (clathrin heavy chain): (Intact tissue, Antibody, Electron Microscopy) PMID 32341099; (Intact tissue, Antibody, Electron Microscopy, Mass-spectrometry, Biochemical fractionation) PMID 17028301
- EPN2 (epsin 2): (Cultured neurons, Over-expression, Confocal) PMID 35072626
- SYNE1 (spectrin repeat containing nuclear envelope protein 1): (Cultured neurons, Over-expression, Confocal, Super resolution) PMID 35072626; (Cultured neurons, Antibody, Electron Microscopy, Confocal) PMID 15541315
- FCHO1 (FCH and mu domain containing endocytic adaptor 1): (Cultured neurons, Over-expression, Confocal) PMID 35072626
- EPS15 (epidermal growth factor receptor pathway substrate 15): (Cultured neurons, Over-expression, Genetic transformation, Confocal, Super resolution) PMID 35072626
- ITSN1 (intersectin 1): (Cultured neurons, Over-expression, Genetic transformation, Confocal, Super resolution) PMID 35072626
- AP2A1 (adaptor related protein complex 2 subunit alpha 1): (Intact tissue, Antibody, Electron Microscopy) PMID 32341099
- SH3GLB2 (SH3 domain containing GRB2 like, endophilin B2): (Cultured neurons, Over-expression, Antibody, Wide-field fluorescence) PMID 26776730

Further genes annotated to more specific terms (2):
RAB5A, DNM3

Synaptic term: postsynaptic endocytic zone
Identifier: GO:0098843
Parent terms: under postsynapse
Child terms with annotated genes: postsynaptic endocytic zone membrane (2)
